# regulation of RNA polymerase II transcription preinitiation complex assembly

Organism: Aspergillus nidulans FGSC A4
Source: Gene Ontology annotations
Aspect: biological process
Evidence codes: IEA electronic annotation

Any process that modulates the frequency, rate or extent of RNA polymerase II transcriptional preinitiation complex assembly.

Genes annotated directly (1):
- nctB (negative cofactor 2 transcription regulator complex subunit NCB2): involved in, IEA

Further genes annotated to more specific terms (8):
ANIA_06988 ANIA_04236 pob3 ANIA_05806 rpt3 rpt4 ANIA_04861 rpt1

Identifier: GO:0045898
Synonyms: regulation of RNA polymerase II transcriptional pre-initiation complex assembly; regulation of RNA polymerase II transcriptional pre-initiation complex biosynthesis; regulation of RNA polymerase II transcriptional preinitiation complex assembly
Parent terms: is a regulation of protein-containing complex assembly; is a regulation of transcription initiation by RNA polymerase II
Regulates: regulates RNA polymerase II preinitiation complex assembly
Child terms with annotated genes: negative regulation of RNA polymerase II transcription preinitiation complex assembly (1); positive regulation of RNA polymerase II transcription preinitiation complex assembly (8)
